Set: GORAB-AS1
Species: Homo sapiens
Database: Enrichr library lncHUB lncRNA Co-Expression
Set type: genes whose expression correlates most with the named gene across public RNA-seq samples
Resource: https://amp.pharm.mssm.edu/lnchub/

Genes (100):
TIMP2 ITGA11 ARPC5 INHBA CHSY3 TICAM2 CCL8 ANXA5 TPM4 FAP ANTXR1 SERPINH1 EMP3 CENPL DIRC1 FCGR2A C1QTNF6 ADAMTS2 CD276 COL5A1 SPARC FKBP7 ADAMTS12 RAB32 CMTM3
SPHK1 ALDH1L2 COL5A2 CDH11 FOLR2 COL3A1 TMEM119 FAM114A1 COL6A1 MXRA5 COL12A1 GAL3ST4 SRGAP2 C11orf24 COLGALT1 MMP14 MSANTD3 HTRA3 ARF4 CALHM2 KDELR3 RCN3 PHETA2 P3H1 LHFPL2
METTL13 AEBP1 ABL2 CALU SNAI2 POSTN MMP2 SRPX LAMA4 FPR3 PPP1R18 CALHM5 CEP295NL COL5A3 COL6A2 BMP1 FBN1 FKBP14 THBS2 KIRREL1 CERCAM COL6A3 S1PR2 GXYLT2 GPR84
EMILIN1 ADAM12 GORAB SH3PXD2B COL11A1 COL1A1 SLAMF8 GPX8 OPN1SW LGALS1 PCOLCE TIPRL COL1A2 LRRC15 PRRX1 CTHRC1 PLEKHO1 MARVELD1 COL10A1 RAB3IL1 SHOX2 CD248 OLFML2B TRAM2 PLEKHO2
